Organism: Homo sapiens
Source: DSigDB
Evidence: ChEMBL activity

Targets (6):
- KAT2A (lysine acetyltransferase 2A): Potency 25118.9 nM
- MAPK1 (mitogen-activated protein kinase 1): Potency 39810.7 nM
- VDR (vitamin D receptor)
- NR1I2 (nuclear receptor subfamily 1 group I member 2)
- NR1H4 (nuclear receptor subfamily 1 group H member 4)
- GPBAR1 (G protein-coupled bile acid receptor 1)

Compound: LITHOCHOLIC ACID
